Organism: Homo sapiens
Source: Alliance of Genome Resources disease annotations
Evidence codes: IEA electronic annotation; IMP mutant phenotype

Associated genes (5):
- CX3CL1 (C-X3-C motif chemokine ligand 1): marker via orthology, IEA based on Cx3cl1 (Rno)
- CX3CR1 (C-X3-C motif chemokine receptor 1): marker via orthology, IEA based on Cx3cr1 (Rno)
- PRNP: implicated via orthology, IEA based on Prnp (Mmu)
- SOD1 (superoxide dismutase 1): implicated, IMP PMID:18559949
- USP14 (ubiquitin specific peptidase 14): implicated via orthology, IEA based on UBP6 (Sce)

Further genes annotated to more specific terms (15):
EIF2AK2 GALC GUCY1B1 HLA-DQB1 MAPT MIR146A NEFH NEFL PTGS1 PTGS2 S100B SERPINA3 SNCA STX1A YWHAG

Disease: prion disease
A brain disease that is characterized by brain damage resulting from the abnormal folding, clumping and accumulation of cellular proteins in the brain induced by prion proteins.
Identifier: DOID:649
Synonyms: Prion-Associated Disorders; prion disease pathway; prion diseases; Prion Induced Disorder; Prion-Induced Disorders; Prion Protein Disease
Parent terms: is a neurodegenerative disease; is a Central Nervous System Infections; is a brain disease
Child terms with annotated genes: fatal familial insomnia (3); Huntington's disease-like 1 (1); Creutzfeldt-Jakob disease (15); Gerstmann-Straussler-Scheinker syndrome (1); scrapie (1); kuru (1)
